Organism: Saccharomyces cerevisiae S288C
Source: Gene Ontology annotations
Aspect: biological process
Evidence codes: IBA biological aspect of ancestor; IDA direct assay; IEA electronic annotation; IGI genetic interaction; IMP mutant phenotype; IPI physical interaction

Genes annotated directly (41):
- RGR1 (Rgr1p): involved in, IDA PMID:16263706
- NUT2 (mediator complex subunit NUT2): involved in, IDA PMID:16263706; IMP PMID:27688401
- PGD1 (Pgd1p): involved in, IMP PMID:12482986; IDA PMID:16263706
- ROX3 (Rox3p): involved in, IMP PMID:15964818; IDA PMID:16263706
- GAL11 (Gal11p): involved in, IDA PMID:12482986; IDA PMID:16263706; IDA PMID:8378310
- TAF12 (Taf12p): involved in, IMP PMID:12600943; IMP PMID:12840001; IBA
- TAF6 (TATA-binding protein-associated factor TAF6): involved in, IMP PMID:12840001; IBA
- NCB2 (negative cofactor 2 transcription regulator complex subunit NCB2): involved in, IMP PMID:18048413; IBA
- TFG2 (transcription factor IIF subunit TFG2): involved in, IPI PMID:27193681
- MED2 (Med2p): involved in, IDA PMID:12482986; IDA PMID:16263706
- TAF7 (TATA-binding protein-associated factor TAF7): involved in, IMP PMID:12840001; IBA
- NHP6A (high-mobility group nucleosome-binding protein): involved in, IDA PMID:8946917
- TAF13 (Taf13p): involved in, IMP PMID:12840001; IBA
- BUR6 (negative cofactor 2 transcription regulator complex subunit BUR6): involved in, IMP PMID:18048413
- SUA7 (transcription factor SUA7): involved in, IDA PMID:10464320; IMP PMID:10464320; IMP PMID:9887099; IBA; 1 more
- HOT1 (Hot1p): involved in, IDA PMID:12743037; IMP PMID:12743037
- TAF9 (chromatin modification protein): involved in, IMP PMID:12840001; IBA
- MED11 (Med11p): involved in, IDA PMID:16263706; IMP PMID:18691966
- SRB6 (Srb6p): involved in, IDA PMID:16263706
- MED6 (mediator complex subunit MED6): involved in, IDA PMID:16263706; IDA PMID:9234719
- CSE2 (Cse2p): involved in, IDA PMID:16263706; IDA PMID:19077037
- SRB5 (Srb5p): involved in, IDA PMID:16263706; IDA PMID:8324825
- SRB4 (Srb4p): involved in, IDA PMID:16263706; IMP PMID:33789343
- TOA2 (transcription initiation factor IIA subunit gamma): involved in, IDA PMID:15132995; IMP PMID:15132995; IDA PMID:1546313; IMP PMID:8610010; 1 more
- SOH1 (mediator complex subunit SOH1): involved in, IDA PMID:16263706
- MED8 (RNA polymerase II mediator complex subunit MED8): involved in, IDA PMID:16263706
- SRB2 (Srb2p): involved in, IDA PMID:1591782; IDA PMID:16263706
- NUT1 (Nut1p): involved in, IDA PMID:16263706
- TAF11 (TATA-binding protein-associated factor TAF11): involved in, IMP PMID:12840001; IEA; IBA
- SPT15 (TATA-binding protein): involved in, IMP PMID:12840001; IMP PMID:8610010
- SIN4 (Sin4p): involved in, IMP PMID:12482986; IDA PMID:16263706
- DAL81 (Dal81p): involved in, IDA PMID:21515579; IMP PMID:21515579
- SRB7 (Srb7p): involved in, IDA PMID:16263706
- TAF1 (histone acetyltransferase): involved in, IMP PMID:10713163; IMP PMID:12600943; IMP PMID:12840001; IBA
- TFG1 (transcription factor IIF subunit TFG1): involved in, IPI PMID:27193681
- MED1 (Med1p): involved in, IDA PMID:16263706
- MED4 (Med4p): involved in, IDA PMID:16263706
- TOA1 (transcription initiation factor IIA large subunit): involved in, IDA PMID:10567590; IGI with SPT15 PMID:10567590; IDA PMID:1546313; IMP PMID:8610010
- TAF14 (TATA-binding protein-associated factor TAF14): involved in, IPI PMID:27193681
- MED7 (mediator complex subunit MED7): involved in, IDA PMID:16263706
- TAF10 (Taf10p): involved in, IMP PMID:12840001

Complexes and other annotated entities (3):
- Core mediator complex: involved in, IDA PMID:16263706
- General transcription factor TFIIF complex: involved in, IPI PMID:27193681
- Transcription factor TFIIA complex: involved in, IDA PMID:1546313

GO term: RNA polymerase II preinitiation complex assembly
The formation of a large multiprotein-DNA complex that self-assembles on gene promoter through the sequential recruitment of the general initiation factors that compose the preinitiation complex (PIC) (which may include TFIIA, TFIIB, TFIID, TFIIE, TFIIF, and TFIIH complexes). The PIC engages RNA polymerase II on its DNA template strand and sparks polymerization of the first few RNA nucleotides of the nascent transcript, of which 8 are base-paired with the DNA template within a DNA bubble. PIC assembly may result in a pause step, which marks the end of the PIC assembly and may be followed by promoter clearance (exact synonym: promoter escape). For RNA polymerase II PIC assembly is preceded by the formation of a nucleosome-free region that allows the transcription machinery to access the promoter DNA.
Identifier: GO:0051123
Synonyms: RNA polymerase II transcription PIC biosynthesis; RNA polymerase II transcription PIC formation; RNA polymerase II transcriptional preinitiation complex assembly; RNA polymerase II transcriptional preinitiation complex formation
Parent terms: is a transcription preinitiation complex assembly; part of transcription initiation at RNA polymerase II promoter
